Organism: Homo sapiens
Source: Human Phenotype Ontology gene annotations

Genes with this phenotype in their diseases (1):
- REEP1 (receptor accessory protein 1): spinal muscular atrophy, distal, autosomal recessive, 6 (OMIM:620011, 1/1)

Phenotype: Recurrent acute respiratory tract infection
A history of repeated acute infections of the upper or lower respiratory tract.
Identifier: HP:0011948
Synonyms: Acute respiratory tract infection
Parent terms: is a Recurrent respiratory infections
